Wtap (WT1 associating protein)
Mus musculus, TransmiR v3, ChIP-seq

Level 1: binding at a predicted promoter (1):
mmu-mir-101c
